# abnormality of b cells

Organism: Homo sapiens
Source: Harmonizome dataset GWASdb SNP-Phenotype Associations
Set type: phenotype
Association: gene-phenotype associations by manual GWAS curation
Measurement: genetic association by data aggregation from genome-wide association and other genetic association studies

An abnormality of B cells. (Human Phenotype Ontology, HP_0002846)

Genes (344):
ST6GAL1 HLA-DQA1 FCER1A MGAT3 IL13 SMARCB1 TNFSF13 TNFRSF13B STAT6 NCK2 NFASC ACKR1 B4GALT1 ABCF2 IFIH1 KMT5B CSMD1 BACH2 LAMB1 HLA-DQB2 SLC38A10 RECK RAD50 CACNA1I IL4R
SEPHS1 FXR2 ALDH1L2 LINC00299 CLEC16A RYR2 MX1 SNORD48 CEP131 EGF SENP3 ITGB3 PLCG2 LRRTM4 FOXP2 RELL1 ARMC3 SNTG1 HLA-A LRP1 RALGAPA2 CLRN1-AS1 HLA-DPA1 AAA1 ZBTB39
EPAS1 KCNIP4 IL2 STAB2 ITGA11 TRIM5 SGCZ ELL2 WWP2 ARID5B VAV2 CACNB1 CPNE8 COL19A1 GLI3 TMEM132D LOC729911 IGF2BP3 SLC22A5 LOC286190 SHISA6 SBF1 EPS15 LPP SLIT1
DGKZ SMYD2 SMYD1 PARVB EPB41L2 CCDC40 UBE2R2 COL26A1 POU6F2 CNTNAP5 CTIF TRIM6 PRKG1 DNAH5 LINC00469 MDC1 SKI PTPRT ANGPT1 SORBS1 EYS RTCB REC114 AGR2 ZNF423
ELMO1 NRG3 EIF2B4 LOC100505940 GFRA1 CDH13 TOPAZ1 LINGO2 SKIC2 ETV6 CHD2 AUTS2 JAKMIP1 PLD5 LBR ABI3 CDK18 SUCLG2 SCUBE1 PDSS2 CNTN1 ZNF804B GPM6A CYFIP2 LBP
FRY ANO2 LRRC4C SLC26A3 FMNL2 PRKN NSMAF PIK3AP1 DYRK1A ACO1 ABL2 SLC8A3 TMEM182 CARINH EFCAB6 FAS GRM3 CNN1 MAGI1 MPRIP USH2A FOXP1 ROBO2 MDGA2 LOC100132735
MTSS1 ABCC6 CEP170B DNAH10 TAF3 PTGER3 BEND7 SYT9 CACNA1E GPR158 ABCB9 DNAL4 SIK2 DNER ATF6 HUNK TMEM255B CNTNAP2 TTLL2 DNASE2B MON2 TEK LOC100132731 IGFBP7 PROX2
TENT2 SYNGR1 PRKD1 TBC1D14 HRH1 CADPS LOC643962 PTPRR BORCS8-MEF2B PTGFR PRICKLE2 LRP1B RAB3C PLCH1 MEGF10 DOCK2 VPS13C UMODL1 EMC9 PNOC UBAP2 HLA-H POLR1HASP HLA-DPB1 SLC19A4P
HLA-J HDAC4 CASR NRCAM HSF2BP HLA-DQB1 MSI2 TBC1D1 DOT1L MICA TBC1D31 PCDH15 CD86 CARD14 MAK TRIM26 IL40 LAMC3 NRP1 PPP2R2B PPP2R1B CDH11 FMN2 GABRR2 CSTA
RFC3 LOC440600 MTCL1 ITGB2 SHROOM3 CNTN4 MYH13 MAP2 EDAR FAM162A FAXC ECT2L IRF8 HCG9 TMPRSS7 DRD2 CDK6 TIMMDC1 CD80 C15orf40 GSK3B LVRN KCNIP1 OR10J1 RELN
ASTL ST6GALNAC3 GDE1 RORA ETV5 PARP9 PTPDC1 CFTR KIF26B RAC2 ADGRB1 PTPRG AHI1 P2RX7 ARHGAP31 TRIM31 SRL PLCB1 SETBP1 CADM3 CELF1 FGGY GRM5 SORCS2 MAP6D1
OSBPL10 ZNF622 KPNA1 UBE2Q1 ABCG1 MTARC1 TK1 RYR3 LRP6 PDE4D MYO18B FOXN3 DACH2 RAB11FIP4 ZNF185 PHACTR2 CAMKMT DNMBP ARHGAP30 GLIS3 RHBG CD46 FAM167A CCDC50 COPS9
GUCD1 C1orf87 CNTN6 NCAM1 ARHGAP21 PDE1A DCUN1D1 CDC50CP GREM2 CHD6 LOC646736 GXYLT1 ELL NUB1 TACR1 RSU1 SULF2 TPRG1 MAGI2 TECR DYSF SORBS2 NKAIN2 APCDD1L FBLN1
CHODL TULP4 MRPL53 CLHC1 MOGS B3GLCT PCLO RRP1B NALCN MYO5C KCTD14 LPCAT1 CDH23 RAD51B IYD CHN2 MUC22 LINC00547 BTBD8

Link: http://jjwanglab.org/gwasdb/gwasdb2/gwasdb2/go_trait/HP:0002846
